NFIL3 (nuclear factor, interleukin 3 regulated)
Homo sapiens, ChEA3 tissue library, adipose

Content: genes co-expressed with the factor in samples of this tissue

Co-expressed genes (300):
NNMT, MYC, GADD45B, HS6ST1, SERTAD1, EID3, SNAI2, IL1R1, SAP30, GLIS3, EIF4A3, IL36R, RIPOR3, MEIS3, LPAR1, SIX2, MB21D2, ITPKC, BEX3, COPS8, CEBPD, IFI27L2, FOSL2, EEF2, LAMB1,
SLC44A1, SBNO2, GCNT1, NXT1, ARL4D, DNAJC1, CRISPLD2, POLR3D, SLC2A10, RPS19, RPS2, THG1L, MT1E, OLFML3, SGMS2, SRPX, RELB, FKBP10, NUDT11, PDIA5, ASAP3, CHSY1, RPL32P29, TMEM263, MORF4L2,
CLEC11A, MAP2K6, GFPT2, PTX3, DNAAF2, TPST1, PCOLCE, SELENOM, EMILIN1, A4GALT, RP11-824M15.3, OSTC, CDC42EP5, SSR4, LDLR, ZNF425, HOMER1, MPG, ZNF581, UAP1, IER5, OSR2, TXLNA, RECK, TCEAL3,
NCAM2, ADAMTS2, REXO4, SLC13A3, COL3A1, AK5, PCDHGB4, SLC39A14, TAF4B, PANX1, TRAF7, RPL22L1, IGF2BP2, DIRC1, RPL29P19, FBLN1, PHETA2, MINAR1, RP11-100G15.7, CERCAM, TRNP1, P4HA2, DDX21, SPRN, ATP6V1G2,
CYP1B1, NT5DC2, HIF1A, GSR, RPL4P6, TSPAN5, BEND6, ELL2, RPL36, B3GNT9, GALNT2, NEURL2, SUGCT, PRR16, TNFRSF10B, POPDC3, RAB34, PRDX4, KTI12, ADAMTS1, GZF1, ELOVL4, TENT5A, TWNK, MTHFD2,
MARCKSL1, PCDHGB5, IKBIP, THBS1, RPS2P5, TRPV4, GPX8, EHD3, FEZ1, WIPI1, ZNF668, ARRDC4, LRRC8E, RPL18A, NOP16, NIP7, BASP1, SHC3, TCEAL9, LMAN2, PTK7, TMED3, TMEM39A, CHN1, FAM171B,
KDM5B, LINC02572, ETHE1, RASL11B, EVA1B, HEPH, KIF7, TIPE3, TNFRSF1A, ZNF497, SPOCK1, OPN3, RPS6KA2, PHC2, DDOST, PPIC, CBX8, GPX7, MAP2K2, C14orf119, CCN4, VKORC1, B4GALT3, JUNB, PCDHGA11,
NOA1, PDGFRA, CXCL2, FN1, HSBP1, CCDC8, COL5A1, NXN, CCDC74A, ZNF286A, PTGS1, GNB1L, PPRC1, RPL18, P3H1, BCL3, ZNF771, ZNF749, SLFNL1, HAND2, COL5A2, REXO2, CCL2, PRKD1, MFAP2,
SPATC1L, FKRP, FKBP7, PPAN, LAYN, JAGN1, CA5BP1, DDX31, AHCY, WASF1, S1PR2, GUCY2D, RAB13, ARL5B, ZNF408, ZNF474, GALNT5, NIPSNAP1, EDEM2, DHX37, SIAH2, C1R, DSE, PIM1, NR4A1,
C8orf88, TGIF1, TMEM240, UST, TM9SF1, UGCG, PLIN3, RCN3, UGDH, NTNG2, ELK1, WEE1, BAX, MIF, COPB2, MRC2, PFKM, TLCD3A, ZMAT3, EEF1B2, CSF1, CBS, ALG2, FKBP11, SMARCA1,
DZIP1, BLOC1S4, CBARP, C6orf120, SPTY2D1, KCTD17, EIF3F, KCNS2, ALDH18A1, CHEK1, PTGDR2, MEDAG, RPL14P1, RPS2P55, ALDH1L2, CPNE7, SEC13, TMEM119, SNX32, SPON2, COL7A1, SERPINH1, COL1A2, PRKCA, MFGE8,
RPL10A, SLC38A4, ZBED4, TBL2, IL10RB, BAG2, SH3PXD2B, QPCT, MYDGF, SOCS3, FBLN5, TRAM2, P3H3, FBXL12, CHD3, RIOK1, ULBP1, DCAF13, TSSC4, RPLP0, NCS1, ERGIC1, LAMC1, MARCHF10, AMPH
